phospholipase C activator activity
Gallus gallus, Gene Ontology annotations

Binds to and increases the activity of the enzyme phospholipase C.

Identifier: GO:0160185
Parent terms: is a phospholipase activator activity
Aspect: molecular function
Evidence codes: IEA electronic annotation

Genes annotated directly (2):
- HRAS (HRas proto-oncogene, GTPase): enables, IEA
- PDGFRB (platelet derived growth factor receptor beta): enables, IEA
